Disease: combined deficiency of vitamin K-dependent clotting factors 2
Species: Xenopus laevis
Database: Alliance of Genome Resources disease annotations
Description: A hereditary combined deficiency of vitamin K-dependent clotting factors that has material basis in homozygous or compound heterozygous mutation in the VKORC1 gene on chromosome 16p11.2.
Identifier: DOID:0112174
Synonyms: combined deficiency of vitamin K-dependent clotting factors, type 2; VKCFD2
Parent terms: is a autosomal recessive disease; is a hereditary combined deficiency of vitamin K-dependent clotting factors; is a Coagulation Protein Disorders
Evidence codes: IEA electronic annotation

Associated genes (1):
- vkorc1.S (vitamin K epoxide reductase complex, subunit 1 S homeolog): implicated via orthology, IEA based on VKORC1 (Hsa)
